Organism: Homo sapiens
Source: Human Phenotype Ontology gene annotations

Genes with this phenotype in their diseases (14):
- B3GALT6 (beta-1,3-galactosyltransferase 6): B3GALT6-related spondylodysplastic Ehlers-Danlos syndrome (ORPHA:536467, occasional)
- C1QTNF5 (C1q and TNF related 5): Late-onset retinal degeneration (ORPHA:67042, occasional)
- CNGA3 (cyclic nucleotide gated channel subunit alpha 3): achromatopsia 2 (OMIM:216900, 1/2)
- COL18A1 (collagen type XVIII alpha 1 chain): Knobloch syndrome 1 (OMIM:267750, 2/2)
- COL4A1 (collagen type IV alpha 1 chain): brain small vessel disease 1 with or without ocular anomalies (OMIM:175780, very rare)
- HGSNAT (heparan-alpha-glucosaminide N-acetyltransferase): retinitis pigmentosa 73 (OMIM:616544, 1/6)
- KLHL7 (kelch like family member 7): retinitis pigmentosa 42 (OMIM:612943, 3/3)
- MMP19 (matrix metallopeptidase 19): familial cavitary optic disk anomaly (OMIM:611543, very rare)
- POMGNT1 (protein O-linked mannose N-acetylglucosaminyltransferase 1 (beta 1,2-)): retinitis pigmentosa 76 (OMIM:617123, 2/4)
- SCAPER (S-phase cyclin A associated protein in the ER): intellectual developmental disorder and retinitis pigmentosa; IDDRP (OMIM:618195)
- TUB (TUB bipartite transcription factor): retinal dystrophy and obesity (OMIM:616188, 1/1)
- TUBB4B (tubulin beta 4B class IVb): Leber congenital amaurosis with early-onset deafness (OMIM:617879, 1/6)
- TULP1 (TUB like protein 1): Leber congenital amaurosis 15 (OMIM:613843, 3/7)
- ZNF408 (zinc finger protein 408): retinitis pigmentosa 72 (OMIM:616469, 1/3)

Phenotype: Peripapillary atrophy
Thinning in the layers of the retina and retinal pigment epithelium around the optic nerve.
Identifier: HP:0500087
Parent terms: is a Diffuse optic disc pallor
